Organism: Homo sapiens
Source: GenCC gene-disease validity submissions

Genes (2):
- AMPD1: supportive (autosomal recessive, Orphanet)
- AMPD3: supportive (autosomal recessive, Orphanet) PMID:8004104 PMID:11139257

Disease: adenosine monophosphate deaminase deficiency
Identifier: MONDO:0013028
